Gene set: PMC8020666-pnas.2015855118.sd11.xlsx-LPS strongerResponse-Human IRF6
Species: Homo sapiens
Database: Enrichr library Rummagene transcription factors
Study: PMC8020666
Set type: gene sets mined from supplementary tables of open-access papers
Resource: https://rummagene.com/

Genes (561):
NCS1, USP19, TTN, RPS27A, MED25, PDE3B, CHKB, ARHGAP6, STX1A, SBF2, IPO11, EIF3F, LRRFIP2, CC2D2A, RHOBTB1, RPL21, HES1, TEK, ARFGEF3, GGPS1, NLE1, RGL3, MYO15B, SUSD6, MAMDC4,
RPS6, SLPI, NEK9, GGH, GPS2, SYS1, CLEC4A, KIF19, SDHAF3, EIF3L, CARMIL3, SIRAL2, CARD6, MMP1, SLC25A43, NEK7, SMG8, GLYCTK, TICRR, RBMX, RPS15A, COMMD10, RPS3A, SORCS3, RPL27,
TMUB2, APLP2, DIAPH2, CAD, PABPN1L, RAB3IL1, VIM, CTTNBP2NL, DUOXA2, PPM1E, TIMM44, BEND5, CCL24, DUSP10, CPVL, TMEM150B, MAGED2, FBXL13, ARSJ, NCALD, KREMEN1, GAREM1, TXN, MSANTD3-TMEFF1, OBSCN,
MRAS, CHI3L1, RIMS3, COL5A2, CHTF18, DDX39B, PNPLA7, NCAM1, ANKRD29, CEP83, COL23A1, DLL4, NRCAM, TOMM7, TBC1D22A, CPSF7, SSR1, SEMA4A, DNAJC1, MTMR4, COL27A1, MYOM2, SIGLEC14, MYBPH, MLC1,
LRP12, KCNN3, ARHGAP15, KCNH7, ZNF185, TBC1D16, WBP2NL, RAB11FIP5, HK1, NSMAF, KCNE1, CYP27A1, ANO6, RPL6, METAP1D, PYHIN1, PLCH2, CKAP2L, MSANTD2, SLC12A1, WRN, PKIB, TOMM34, ZNF438, MUS81,
EEF1A1, SEPTIN4, HJURP, RPL3, FABP4, VPS9D1, CMTM2, PTPN6, PRELID1, SPINT2, CXCL13, FOS, LRRC31, P2RX5, VPS26C, DAAM2, SIGLEC5, FBL, LGALS1, MSANTD3, ACAA1, RPL9, KCNQ4, KLHL20, PLXDC1,
RHOC, RPS21, FPR2, CTSL, AAGAB, NOL9, KCNS1, ITM2B, CRACD, FMNL2, MREG, P2RX7, GRIN1, PTGES3L-AARSD1, PLA2G6, RRAGC, GAS2L3, KRT72, CYP1A1, PTPRD, CD68, CALHM6, WDFY1, GSDMC, NRSN2,
SLCO3A1, USF2, UNC45B, CDO1, ALS2CL, HS3ST1, RHEBL1, TGM5, SCFD2, SNTA1, EEPD1, VWF, STAT6, SNRNP70, INSIG2, LYST, RPLP2, CACNA1F, RPS8, CHRND, HNRNPD, MPIG6B, RBM47, NUDT17, SAE1,
WIPF1, KL, ATP6V1E2, SEPTIN5, KLRB1, IGFBP7, MRPL3, CD2BP2, AKR1A1, TSPAN32, AMPD3, JAG1, PLB1, BCAS3, MBD5, CACHD1, SPRY2, RPL5, CDC25A, FSD1L, CD9, SLC44A5, NR1I3, CMC1, MYOM1,
TGM1, HMCN1, PTRHD1, SLC7A7, MFN2, CLEC4C, CCL2, RNF13, TNFRSF13B, RPS14, EHD2, SEMA6A, ERO1A, ADCY3, RPS18, ZMYND11, KIFC3, RAB11FIP3, RPSA2, RBP7, TMTC2, TBC1D17, TTC1, POGLUT1, HNRNPH3,
LRP8, BCAT1, RNF122, S100A2, GTF2A1, CLIP2, CTSH, SEC61A2, FRRS1, PBK, CEMIP, WDFY3, SPACDR, ZNF366, SYNE1, RBM39, IGF2BP2, TGM3, RPS4X, NRG1, CFAP73, ANXA3, GRAMD1B, STRIP2, CASQ1,
PARPBP, IL18BP, LEF1, N4BP2L1, PLXNB1, S100A3, AIF1, STAB1, POU2F2, LPCAT2, TMBIM4, SH3PXD2B, DUSP3, TRAPPC9, RPS16, PLIN4, FZD4, EML3, CRISP3, UBE2G2, MUTYH, VAV2, DLG5, DNAH1, KCNMB1,
KCNQ5, RPL10A, RGL2, ALOX5, PAG1, ADAMTSL2, MEI1, MLXIPL, BTF3, L1CAM, FSD1, OTOF, BMP6, SEMA3F, ANXA6, TAFA1, EEF1A1P5, PARP3, TKTL1, MED12L, MNDA, NIBAN3, PAPLN, C2CD3, RHOQ,
HM13, TLE4, TNFRSF8, FBXL17, EPHB1, KCNH8, ARSG, RPL22, TET3, CLTA, SLC9A3, ARFIP1, MRPL21, CD22, WDR41, SNX22, TBC1D2B, CNIH4, TOMM40L, AKAP6, HAUS1, AGTRAP, SGCD, ABHD17C, PAN2,
LYAR, RPL4, HOPX, PARVB, PHPT1, ENDOU, NAV1, STON2, VAC14, ITGB5, CLEC10A, ARHGEF10L, XRRA1, M6PR, RASD1, SFSWAP, SRRM2, FHDC1, EIF2D, C2, TOPORS, FN1, RABGGTA, CSTF2, SNX10,
DRAXIN, RAD18, KRT73, MICU1, DNAJC11, DRC11, SMIM10L1, GRM2, PLIN5, DLEU7, AIFM2, PTPRF, RPTOR, KLHL3, ZNF281, ITGB3, UBXN11, DDR1, LRRC38, RNGTT, SELL, ADARB1, DSN1, APCDD1, ADHFE1,
INPP4B, EIF4G3, FPR3, FAF1, ATG2A, QPCT, MSR1, RPL18, HCST, MRPL44, TTC23L, INTS9, SGF29, GNG8, WDR45, JPH2, DHX35, AK5, ZBTB17, NOP53, PABPC4, AHRR, TPM2, PRLR, C5,
STRIP1, VAMP5, TRPM2, KALRN, SSTR2, ASGR2, RPL13A, SLC4A9, POU6F1, RPS3, CA12, CPEB2, CFD, CSAD, SLC8A3, ABCA1, NPR3, UBE2J2, SRSF6, PTK2, FARP2, OSTM1, CDC14A, TRMT1, CST6,
EIF3K, FAM193A, MMUT, EMC7, LVRN, WNT10B, ACTL6A, CTSS, TRPM6, STAM2, TEP1, BRK1, FAM222B, MYCBPAP, FLRT2, CALU, RPGRIP1, LMNB2, RAB30, OPLAH, CSF3R, RFX2, TAAR1, TOP1MT, LSM5,
FCN2, ACP2, RPS5, PC, SHD, CHST7, ISLR, TLR8, SLC25A13, TMCC1, BMAL2, TSPAN14, LRG1, GPR152, TXLNB, TSPAN33, CYP27B1, ZBTB24, UBE2Q1, TENM1, RPS13, TMEFF1, S100A1, RDX, IGFBP2,
DENND6B, CCDC93, DUS1L, SLC24A3, CTSV, STEAP3, CEP162, HSD17B3, NSUN7, FCER1G, ABHD16A, TLK2, ZDHHC19, CPQ, CTDSPL, TMCC2, RUFY4, FGD4, CHPF, FCN1, TTC7A, DBH, CLNS1A, CAMP, MEGF6,
SPOCD1, OSCAR, ACE, CCN3, DPF3, SYNJ1, LAS1L, DDI2, TMEM18, PDGFB, TRDMT1, NDRG1, JARID2, RAPGEF3, LGR6, NIPAL4, TUBA1C, AP1M2, C2CD5, IFT57, RPSA, SOX5, MAP4, ACVRL1, MAOA,
EEF2, PRRG4, PMEPA1, DENND1A, TRMT13, ETHE1, SLC26A4, PID1, ELAPOR1, FANCD2OS, AARSD1
